Organism: Homo sapiens
Source: Human Phenotype Ontology gene annotations

Genes with this phenotype in their diseases (29):
- ACTC1 (actin alpha cardiac muscle 1): Atrial septal defect, ostium secundum type (ORPHA:99103, occasional)
- CDH23 (cadherin related 23): TSH-secreting pituitary adenoma (ORPHA:91347, occasional)
- CITED2 (Cbp/p300 interacting transactivator with ED-rich tail 2): Atrial septal defect, ostium secundum type (ORPHA:99103, occasional); Atrial septal defect, sinus venosus type (ORPHA:99105, occasional)
- CIZ1 (CDKN1A interacting zinc finger protein 1): Adult-onset cervical dystonia, DYT23 type (ORPHA:420492, occasional)
- COL4A1 (collagen type IV alpha 1 chain): autosomal dominant familial hematuria-retinal arteriolar tortuosity-contractures syndrome (OMIM:611773, 5/14)
- DES (desmin): Desminopathy (ORPHA:98909, frequent)
- DNMT3B (DNA methyltransferase 3 beta): Facioscapulohumeral dystrophy (ORPHA:269, occasional)
- DUX4 (double homeobox 4): Facioscapulohumeral dystrophy (ORPHA:269, occasional)
- DUX4L1 (double homeobox 4 like 1 (pseudogene)): Facioscapulohumeral dystrophy (ORPHA:269, occasional)
- EMD (emerin): X-linked Emery-Dreifuss muscular dystrophy (ORPHA:98863, occasional)
- FHL1 (four and a half LIM domains 1): X-linked Emery-Dreifuss muscular dystrophy (ORPHA:98863, occasional)
- FLNC (filamin C): Familial isolated restrictive cardiomyopathy (ORPHA:75249, occasional)
- FRG1 (FSHD region gene 1): Facioscapulohumeral dystrophy (ORPHA:269, occasional)
- GATA4 (GATA binding protein 4): Atrial septal defect, ostium secundum type (ORPHA:99103, occasional)
- GATA6 (GATA binding protein 6): Atrial septal defect, ostium secundum type (ORPHA:99103, occasional)
- KIF20A (kinesin family member 20A): Familial isolated restrictive cardiomyopathy (ORPHA:75249, occasional)
- LMNA (lamin A/C): Autosomal semi-dominant severe lipodystrophic laminopathy (ORPHA:280365, occasional); Heart-hand syndrome, Slovenian type (ORPHA:168796, very frequent); Autosomal recessive Emery-Dreifuss muscular dystrophy (ORPHA:98855, frequent); 1 more
- MT-ATP6 (mitochondrially encoded ATP synthase 6): MT-ATP6-related mitochondrial spastic paraplegia (ORPHA:320360, occasional)
- MYH6 (myosin heavy chain 6): Atrial septal defect, ostium secundum type (ORPHA:99103, occasional)
- MYPN (myopalladin): Familial isolated restrictive cardiomyopathy (ORPHA:75249, occasional)
- NKX2-5 (NK2 homeobox 5): Atrial septal defect, ostium secundum type (ORPHA:99103, occasional)
- SMCHD1 (structural maintenance of chromosomes flexible hinge domain containing 1): Facioscapulohumeral dystrophy (ORPHA:269, occasional)
- SYNE1 (spectrin repeat containing nuclear envelope protein 1): Autosomal dominant Emery-Dreifuss muscular dystrophy (ORPHA:98853, occasional)
- SYNE2 (spectrin repeat containing nuclear envelope protein 2): Autosomal dominant Emery-Dreifuss muscular dystrophy (ORPHA:98853, occasional)
- TBX20 (T-box transcription factor 20): Atrial septal defect, ostium secundum type (ORPHA:99103, occasional)
- TLL1 (tolloid like 1): Atrial septal defect, ostium secundum type (ORPHA:99103, occasional)
- TMEM43 (transmembrane protein 43): Autosomal dominant Emery-Dreifuss muscular dystrophy (ORPHA:98853, occasional)
- TNNI3 (troponin I3, cardiac type): Familial isolated restrictive cardiomyopathy (ORPHA:75249, occasional)
- TNNT2 (troponin T2, cardiac type): Familial isolated restrictive cardiomyopathy (ORPHA:75249, occasional)

Further genes annotated to more specific terms (104):
SLC19A2, ABCC9, ANK2, RANGRF, GATA5, FHOD3, PSEN2, CAPNS1, POLG, MFAP5, LAMP2, DBH, BMP2, KCNE1, MYH7, HCN4, MYL4, CORIN, KCNQ1, TTN, TPM1, KCNE2, PITX2, MYL2, APRT,
NKX2-6, ZFHX3, CASQ2, SLC4A3, LRP12, SLMAP, SCN5A, KCNJ3, FLAD1, SCN4B, TTR, GATAD1, TAB2, DTNA, POLG2, KCNJ2, PKP2, KCNE3, NAA10, CACNA2D1, TNNI3K, PRKAG2, COX7B, TBX5, TRIM63,
NODAL, SEMA3A, KCNE5, AKAP9, SPRED1, RRM2B, SMAD3, NPPA, GNB2, SCN10A, NEXN, DMPK, DNMT3A, ACTN2, SCN3B, CSRP3, HCCS, PLN, KCNH2, GJA5, RYR2, KCNJ8, GPD1L, NDUFB11, CLIC2,
NRAS, KCND3, TWNK, SGO1, FBXL4, TNNC1, SCN1B, CAVIN1, XK, LMOD2, CACNA1C, NUP155, SCN2B, TRDN, KCNK3, POPDC2, SOX17, CAP2, CACNB2, RYR1, CACNA1S, MYOZ2, KCNA5, SLC25A4, KCTD1,
TRPM4, MT-CYB, KCNJ5, SCNN1A

Phenotype: Supraventricular arrhythmia
A type of arrhythmia that originates above the ventricles, whereby the electrical impulse propagates down the normal His Purkinje system similar to normal sinus rhythm.
Identifier: HP:0005115
Synonyms: Supraventricular arrhythmias
Parent terms: is a Arrhythmia
Child terms with annotated genes: Atrial arrhythmia (91); Supraventricular tachycardia (52); Premature atrial contractions (9); Atrial standstill (7)
